Disease: hereditary sensory and autonomic neuropathy type 1C
Species: Homo sapiens
Database: Rat Genome Database disease ontology annotations
Description: A hereditary sensory and autonomic neuropathy type 1 that has material basis in heterozygous mutation in the SPTLC2 gene on chromosome 14q24.
Identifier: DOID:0070157
Synonyms: hereditary sensory and autonomic neuropathy, type IC; hereditary sensory and autonomic neuropathy, type IC, severe; hereditary sensory neuropathy type 1C; hereditary sensory neuropathy, type IC; HSAN1C; HSAN IC
Parent terms: is a hereditary sensory and autonomic neuropathy type 1
Evidence codes: IAGP association of genotype and phenotype

Genes annotated directly (1):
- SPTLC2 (serine palmitoyltransferase long chain base subunit 2): IAGP from ClinVar; IAGP from OMIM; IAGP from ClinVar PMID:16199547; 7 more
